TBX2 (T-box transcription factor 2)
Homo sapiens, ChEA3 tissue library, retina

Content: genes co-expressed with the factor in samples of this tissue

Co-expressed genes (300):
VSX2, ZNF521, ZDHHC8BP, MYO15B, RHBDL3, SALL3, PREX1, LGI4, PHLPP1, TCF4, TTYH1, DSCAM, CADM3, VSTM2B, ZNF423, ZNF536, DIPK1C, KCTD15, CNTNAP4, MUM1, SORCS2, CDH20, NLGN4X, NNAT, PCYT1B,
NSG2, MYT1, RAX, RASA4, RNF112, CELF4, CACNG5, NES, DLL4, SETBP1, GATB, TFAP2B, ASXL3, SMPD3, C3orf70, RGS8, CASTOR3P, GRIA1, ABAT, CRHR1, PAK3, KCNQ2, GRIA4, ZNF135, PCDH11X,
ADARB1, SHD, KLHDC8A, TRIB2, NRXN3, CELF5, TRIM67, CECR2, SAMD14, HERC1, IGF1R, KDR, PIP4K2B, ZNF532, FAM168A, PDZD4, CACNA2D2, PMEPA1, ANKS1A, SEPTIN6, MGAT3, FEZF2, NCAM1, ASTN1, MEGF10,
MSI1, SRGAP3, ADAMTS18, SPON1, PJA1, RASSF4, LETM1P2, TSPOAP1, USP43, CHD6, AP000344.4, FBXW7, MCF2L, ATP9A, SHF, SEMA6A, TOX3, MPO, TMTC2, KIF1B, ARK2C, LRRN3, CCDC188, MGARP, MAP6,
PLXNA2, HEYL, ARHGAP33, ZNF606, BMAL1, ZNF821, ZNF594, MVB12B, GDPD2, HECTD4, SPTAN1, SYT11, ACAP3, SCN2A, PAK5, DNAAF9, B3GALT2, SIX6, ATCAY, MATCAP1, GTF2IRD2B, MAST1, LRRC49, USP47, RASA4B,
FXYD6, MAPT, MAGI1, RIMS3, LINC02693, NEXMIF, ZSWIM5, SOX2, NLGN3, PTPRO, PCDH19, KAT6B, DCLK2, NIN, THSD7A, TMEM35A, MSI2, NOL4, SLC1A7, MAB21L1, CUX2, EPHB2, CLASP2, DLG2, BRSK2,
IGSF9B, ZNF609, JPH4, AGO4, PTPRD, NR2E1, PROX1, DRP2, METTL3, GPR153, ZNF577, IGLON5, GABBR2, EML1, ZKSCAN2, ZNF528, RGS16, ZNF418, ZEB2, KIT, GABBR1, CLASP1, NRCAM, CRB1, DENND11,
TFAP2C, MTURN, SBK1, PCDH8, PHF2, GPM6B, CDH11, TUBB2A, MDGA1, PTPRS, TRH, SEMA5B, CDH7, AIF1L, EFS, CKB, ITSN1, BPTF, SLC35F1, SPG11, DOP1A, UNC13A, MEIS1, CADPS, PEG3,
SORCS1, GPRASP3, BMERB1, RUNDC3A, RNF144A, TRAK1, ANGPTL1, ULK3, MEIS3, KIZ, PDE9A, FABP7, ST18, APC2, TRIM9, USP22, MTMR4, FAM219B, RIMBP2, PLCH1, ZNF516, PTCH1, HUNK, TENM1, SEMA3A,
CHRNA4, CA10, ZNF608, LRRC37B, GLRA2, DISP3, LYSMD4, KMT5B, DAPK1, CLCP1, TBC1D24, IRX5, TCF12, RYR1, FAM184B, KIDINS220, MAGEE2, CHD5, DNMT3A, PLPPR1, SMAD2, RALGAPA2, FYN, CELF2, EPHA3,
BRWD1, GEMIN8P3, ARHGEF7, ZCCHC12, RBM4B, NHS, ATL1, IQCN, TIAM1, OTUD7A, SLITRK6, SNN, FBN3, CELF3, RND2, GDAP1L1, CDH23, IGSF9, TAGLN3, DCLK1, DLG3, KIAA1549, EPB41, SUGP2, IL1RAPL2,
ATG2B, DTX4, TMEM200C, KLF12, MOB3B, CRMP1, TRIM2, CGN, INPP5F, BARHL2, PPP1R16B, RBM5, MYO9A, HEATR5B, RP3-389A20.5, OLIG2, EPM2AIP1, STON1, AP005242.1, GRIK3, CXXC4, ARHGAP21, KRT17P2, NECAB2, CERK
